Curated Gene Ontology annotations of one organism
Evidence codes: EXP inferred from experiment

caffeine synthase activity (molecular function, GO:0102741)
- TCS1F (Caffeine synthase 1): enables, EXP PMID:26773541

Organism: Camellia crassicolumna
